MYT1 (myelin transcription factor 1)
Homo sapiens, ChEA3 tissue library, colon

Content: genes co-expressed with the factor in samples of this tissue

Co-expressed genes (300):
POU3F2, SYT4, TMSB15A, TUBB2B, CELSR2, SOX2, GNG3, BSN, CAMKV, DLL3, DPYSL5, CRMP1, RHBDL3, FNDC5, NHLH1, RCOR2, SPSB4, SEPTIN3, GPC2, NSG2, NKAIN1, SCRT1, TAGLN3, KIF5A, APLP1,
PAX6, FAM181A, MEX3A, DPYSL4, SCRT2, HOXC10, PHF21B, PLPPR3, SOX3, CACNG7, NEUROD4, MSI1, ACTL6B, APC2, GDAP1L1, DCX, ZIC1, CELF3, NCAN, FGFBP3, ATP1A3, RP11-216N14.5, MGAT5B, IGDCC3, BRSK1,
BTBD17, ELAVL3, SEMA5B, IGLON5, CHRNA4, SLIT1, GDF3, IGFBPL1, SLC32A1, TRAPPC13P1, TUBA1A, HES6, STMN4, POU3F3, ADGRA1, KIF5C, HES5, WNT7B, TTYH1, MAP2, UNCX, CNTN2, MEGF10, CRABP1, WNT7A,
NEUROG1, PCBP4, P2RX3, RAB6B, MAP6, LRRC4B, TMEM151B, IRX1, NKAIN4, VANGL2, PAX7, PAX3, ROBO3, DCC, PTPRZ1, SBK1, INA, FABP7, CCDC184, MAGEL2, SLC6A5, GPR173, TMEM196, CRB2, KIF1A,
LHX5, GPR50, PRDM13, DNMT3B, ARK2C, CERS1, LBX1, DRD2, LAMP5, FBLL1, ZIC4, PDZD4, LRRN1, NEUROG2, ST8SIA2, STMN2, GSX2, GAP43, CELSR3, CRYGC, SDK2, CNTFR, NES, PCDH8, HOXB1,
SLC17A6, LINGO1, PTF1A, ZIC3, SYT2, RFX4, MAPK8IP2, IRX3, KCNH8, TMEFF1, DISP3, TUBB4A, LLGL1, SOX1, NCAM1, PRR36, ANKRD13B, FIMP1, MAGED4B, PIANP, CRYGFP, CSPG5, TKTL1, CRYGEP, ZBTB12,
POU4F1, CCDC140, SALL2, MLLT11, GAREM2, RP11-546B8.6, PPP1R17, GRIA2, SLITRK1, STOX2, CRYGD, FZD10, CDK5R1, ARHGAP33, TFAP2B, CASKIN1, PAX2, ASTN1, SLC7A3, TUBB, BRSK2, ASPNAT, CCDC160, FAM171A2, RND2,
NACAD, XKR7, GDI1, ENO2, GAD2, TUBB3, PJA1, MSANTD3-TMEFF1, EFNB3, FAM219A, CADM4, MYCN, SHISA7, CTNND2, HRH3, DBX2, BEX1, MEIS3, KCNC1, NUDT10, CENPVL1, RP11-141O19.1, NALF2, OTP, PCDHA3,
ELAVL4, SV2A, GPM6B, NUDT11, C1QL4, C6orf118, PTPRS, MAPK8IP1, DNER, PPFIA4, NYAP1, B4GALNT4, SP9, IRX5, HCN4, FAM131B, NLGN2, MEX3B, SCUBE2, NHLH2, RGMA, MACROH2A2, RGS8, WASF3, ZMYM3,
RP3-403A15.5, NLGN3, GNG4, NONO, ASIC4, SNAP25, KCNQ2, PLP1, SORCS3, SOX14, RAB3C, DIRAS1, SYP, HS6ST1, DLGAP1, DBX1, ADGRB2, HDAC6, TLCD3B, TH, NEFL, CACNG4, GAL3ST3, ZDHHC22, MAGED4,
CSRNP3, DLG4, ACVR2B, INSM1, ZNF48, ZNF423, ONECUT1, TMEM185AP1, ROBO2, KIF3C, CBX1, HOXC6, HOXC4, DPF1, RARB, MTCL3, LHX1, LRRC55, SRRM4, PNMA8A, MAGED1, ANKRD6, PHF8, SYT11, GREB1,
RIMS3, SALL1, PPM1E, NREP, WASF1, CNIH2, ZNF711, NNAT, FGD1, CPLX2, MPP2, USP11, PHC1P1, SMO, KRT6A, GDF1, MAPT, LL0XNC01-240C2.1, AC012512.1, ARNT2, PRSS3P2, GSX1, KCNJ9, RTL5, ECEL1
